Curated Gene Ontology annotations of one organism
Evidence codes: EXP inferred from experiment

extracellular region (cellular component, GO:0005576)
- P01418 (Short neurotoxin 1): located in, EXP PMID:4855008
- C0HLA9 (Mambaquaretin-6): located in, EXP PMID:35122240
- P01395 (Alpha-elapitoxin-Dv2a): located in, EXP PMID:976267
- C0HLA5 (Mambaquaretin-2): located in, EXP PMID:35122240
- P01394 (Alpha-elapitoxin-Dv2b): located in, EXP PMID:4855008
- P01405 (Toxin 4.9.6): located in, EXP PMID:4442418
- C0HLB0 (Mambaquaretin-9): located in, EXP PMID:35122240
- C0HLA7 (Mambaquaretin-4): located in, EXP PMID:35122240

Organism: Dendroaspis viridis
